Desmodillus auricularis: curated Gene Ontology annotations
Source: UniProt-GOA
Evidence codes: ISS sequence or structural similarity

mitochondrial inner membrane (cellular component, GO:0005743)
- MT-CO2 (Cytochrome c oxidase subunit 2): located in, ISS

respiratory chain complex IV (cellular component, GO:0045277)
- MT-CO2: part of, ISS

cytochrome-c oxidase activity (molecular function, GO:0004129)
- MT-CO2: enables, ISS; contributes to, ISS
